Organism: Canis lupus familiaris
Source: Gene Ontology annotations
Aspect: molecular function
Evidence codes: IBA biological aspect of ancestor; IEA electronic annotation

Genes annotated directly (1):
- CCR7: enables, IBA; IEA

GO term: chemokine (C-C motif) ligand 21 binding
Binding to chemokine (C-C motif) ligand 21.
Identifier: GO:0035758
Synonyms: CCL21 binding
Parent terms: is a C-C chemokine binding
